# CLK1 (CDC like kinase 1)

Organism: Homo sapiens
Source: KEA3, mentha library
Content: binding partners from mentha

Interacting proteins (171):
NF1, TNIP2, CKAP5, VWA7, GOLM1, CEP95, SSBP3, RAPH1, PPFIBP2, SH2B2, ARHGEF12, FHIP2B, HTATSF1, TJP2, ENTREP2, STIP1, DOCK9, SRSF3, SVOP, NUP153, DDIT4L, TLN2, SERPINI2, PDE9A, ACOX2,
YTHDC1, SRPK1, SLC35D3, CWC27, ABCA13, STK31, TMPO, PRPF38A, ASXL3, PRP4K, SFMBT2, TEX11, PKD1L1, HNRNPA1, SRRM1, PTPN1, RBM15, SRSF5, RAD21L1, YWHAG, RPL5, ICE1, ISG15, ITGA5, KIF14,
DNAJC24, PHLDB2, AKAP5, PRDX5, PLXDC2, ECE1, GEMIN5, SLC75A1, NUCLEOLIN, SPTBN4, SCARA3, CLASRP, PHF3, HNRNPA3, LINS1, LNX1, MKRN2, KRTAP10-6, H2BC12, SRSF10, UNC13B, COCH, HSPBP1, SLFN5, SRSF7,
MAP3K21, PTPN22, RBBP6, CLK1, LMNA, PRKDC, SHROOM1, CENPE, RPS4Y1, DNAJC13, ZMYND10, HNRNPA0, ASL, NPM1, PPP4R3A, ATP4A, TP53RK, MTCL1, CDK12, IMPDH2, HNMT, ANKFY1, THY1, HIVEP1, PPIG,
KHDRBS1, PSEN2, ARPC4, CDCP1, DBR1, KRTAP10-7, CRNKL1, THRAP3, PPP1CB, ZC3H18, CDH23, FBF1, PIP4K2B, RPUSD3, UBL5, REV1, PLAAT5, CUL3, SRSF6, ZC3H13, DPYD, PIAS4, KATNA1, GSDMB, RBM39,
TMPRSS2, SRRM4, CELSR3, SRRM2, ELP6, CYP46A1, SYMPK, GRM6, TRA2B, SRSF1, ENO1, SAFB, HADH, MYOM1, CLK2, PPHLN1, KRT8, SRPK2, DVL3, CTNND2, SF3B1, BCLAF1, IP6K1, DSC2, DENND4A,
ATP10A, ZNF148, RLF, PATZ1, PRMT5, ERFE, MTBP, LUC7L3, BAG3, CFAP251, RBMX, FAT1, KLC1, NCOR1, RASL12, SPEN, KIF23, TRA2A, SAMD9L, MICU3, MAP7
